# alcoholic cardiomyopathy

Organism: Rattus norvegicus
Source: Alliance of Genome Resources disease annotations
Evidence codes: IEP expression pattern

Disease of CARDIAC MUSCLE resulting from chronic excessive alcohol consumption. Myocardial damage can be caused by: (1) a toxic effect of alcohol; (2) malnutrition in alcoholics such as THIAMINE DEFICIENCY; or (3) toxic effect of additives in alcoholic beverages such as COBALT. This disease is usually manifested by DYSPNEA and palpitations with CARDIOMEGALY and congestive heart failure (HEART FAILURE).

Associated genes (6):
- Nos1 (nitric oxide synthase 1): marker, IEP PMID:17607508
- Pparg (peroxisome proliferator-activated receptor gamma): marker, IEP PMID:18783396
- Rxra (retinoid X receptor alpha): marker, IEP PMID:19791468
- Slc25a4 (solute carrier family 25 member 4): marker, IEP PMID:21169901
- Smad3 (SMAD family member 3): marker, IEP PMID:19080654
- Tnxb (tenascin XB): marker, IEP PMID:19080654

Identifier: DOID:12935
Synonyms: alcohol-induced heart muscle disease; dilated cardiomyopathy secondary to alcohol
Parent terms: is a extrinsic cardiomyopathy; is a Alcohol-Related Disorders
